Organism: Sus scrofa
Source: Gene Ontology annotations
Aspect: biological process
Evidence codes: IEA electronic annotation

Genes annotated directly (1):
- MYOCD (myocardin): involved in, IEA

GO term: negative regulation of platelet-derived growth factor receptor-beta signaling pathway
Any process that stops, prevents or reduces the frequency, rate or extent of platelet-derived growth factor receptor-beta signaling pathway.
Identifier: GO:2000587
Synonyms: negative regulation of betaPDGF receptor signaling pathway; negative regulation of PDGF receptor-beta signaling pathway; negative regulation of PDGFR-beta signaling pathway; negative regulation of platelet-derived growth factor receptor-beta signalling pathway
Parent terms: is a negative regulation of platelet-derived growth factor receptor signaling pathway; is a regulation of platelet-derived growth factor receptor-beta signaling pathway
Regulates: negatively regulates platelet-derived growth factor receptor-beta signaling pathway
